Organism: Xenopus tropicalis
Source: Alliance of Genome Resources disease annotations
Evidence codes: IEA electronic annotation

Associated genes (1):
- impdh1 (inosine monophosphate dehydrogenase 1): implicated via orthology, IEA based on IMPDH1 (Hsa)

Disease: Leber congenital amaurosis 11
A Leber congenital amaurosis that has material basis in mutation n the IMPDH1 gene on chromosome 7q31.3-q32.
Identifier: DOID:0110216
Synonyms: LCA11
Parent terms: is a autosomal dominant disease; is a Leber congenital amaurosis
